Organism: Xenopus laevis
Source: Alliance of Genome Resources disease annotations
Evidence codes: IEA electronic annotation

Associated genes (2):
- ethe1.S: implicated via orthology, IEA based on ETHE1 (Hsa)
- ethe1.L: implicated via orthology, IEA based on ETHE1 (Hsa)

Disease: ethylmalonic encephalopathy
A mitochondrial metabolism disease that is characterized by neurodevelopmental delay and regression, prominent pyramidal and extrapyramidal signs, recurrent petechiae, orthostatic acrocyanosis, and chronic diarrhea; it has material basis in homozygous or compound heterozygous mutation in the ETHE1 gene, which encodes a mitochondrial matrix protein, on chromosome 19q13.
Identifier: DOID:0060640
Synonyms: EE; encephalopathy, petechiae, and ethylmalonic aciduria; Epema Syndrome; syndrome of encephalopathy, petechiae, and ethylmalonic aciduria
Parent terms: is a mitochondrial metabolism disease
